Organism: Homo sapiens
Source: DisGeNET, all sources
Class: Disease or Syndrome

Score 0.3 or more (6):
CLCN7 TNFSF11 TNFRSF11A PLEKHM1 FERMT3 MITF

Score 0.1 to 0.3 (15):
CSF1 CA2 GHR TCIRG1 OSTM1 LRRK1 IKBKG SNX10 LRP5 CSF1R DHCR24 GJA1 PTDSS1 ANKH AMER1

Score below 0.1, mostly text-mined (53):
- TNFRSF11B (TNF receptor superfamily member 11b)
- ADO (2-aminoethanethiol dioxygenase)
- CTSK (cathepsin K)
- IFNG (interferon gamma)
- ACP5 (acid phosphatase 5, tartrate resistant)
- TRAF6 (TNF receptor associated factor 6)
- TYROBP (transmembrane immune signaling adaptor TYROBP)
- RBFOX2 (RNA binding fox-1 homolog 2)
- MRGPRF (MAS related GPR family member F)
- ACTG2 (actin gamma 2, smooth muscle)
- ARF1 (ARF GTPase 1)
- ARSA (arylsulfatase A)
- ATP6V1B1 (ATPase H+ transporting V1 subunit B1)
- BCL2 (BCL2 apoptosis regulator)
- BTF3P11 (basic transcription factor 3 pseudogene 11)
- CD40 (CD40 molecule)
- CKB (creatine kinase B)
- CLC (Charcot-Leyden crystal galectin)
- CLCN1 (chloride voltage-gated channel 1)
- COL2A1 (collagen type II alpha 1 chain)
- CSF2 (colony stimulating factor 2)
- CTNNB1 (catenin beta 1)
- EXTL2 (exostosin like glycosyltransferase 2)
- EXTL3 (exostosin like glycosyltransferase 3)
- FKBP4 (FKBP prolyl isomerase 4)
- GTF2H4 (general transcription factor IIH subunit 4)
- HLA-A (major histocompatibility complex, class I, A)
- LEP (leptin)
- MYC (MYC proto-oncogene, bHLH transcription factor)
- NFATC1 (nuclear factor of activated T cells 1)
- NFKB1 (nuclear factor kappa B subunit 1)
- NFKB2 (nuclear factor kappa B subunit 2)
- PTH (parathyroid hormone)
- PTPN11 (protein tyrosine phosphatase non-receptor type 11)
- SLC4A2 (solute carrier family 4 member 2)
- SRC (SRC proto-oncogene, non-receptor tyrosine kinase)
- TSC1 (TSC complex subunit 1)
- VEGFA (vascular endothelial growth factor A)
- DEGS1 (delta 4-desaturase, sphingolipid 1)
- ARHGEF7 (Rho guanine nucleotide exchange factor 7)
- GAB2 (GRB2 associated binding protein 2)
- PSIP1 (PC4 and SRSF1 interacting protein 1)
- PDE11A (phosphodiesterase 11A)
- SOST (sclerostin)
- ASCC1 (activating signal cointegrator 1 complex subunit 1)
- TREM2 (triggering receptor expressed on myeloid cells 2)
- MCOLN1 (mucolipin TRP cation channel 1)
- IGSF23 (immunoglobulin superfamily member 23)
- ATP6V0D2 (ATPase H+ transporting V0 subunit d2)
- MIR320A (microRNA 320a)
- CCDC154 (coiled-coil domain containing 154)
- H3P42 (H3 histone pseudogene 42)
- H3P40 (H3 histone pseudogene 40)

Disease: Osteopetrosis
UMLS: C0029454
